# negative regulation of adenylate cyclase-activating G protein-coupled receptor signaling pathway

Organism: Schizosaccharomyces pombe
Source: Gene Ontology annotations
Aspect: biological process
Evidence codes: IGI genetic interaction; IMP mutant phenotype

Any process that stops, prevents or reduces the frequency, rate or extent of an adenylate cyclase-activating G protein-coupled receptor signaling pathway.

Genes annotated directly (1):
- cgs2 (dual-specifity cAMP/cGMP phosphodiesterase Cgs2): involved in, IMP PMID:1318497; IGI with gpa2 PMID:1340462; IMP PMID:15448137; IMP PMID:15831585; 1 more

Further genes annotated to more specific terms (4):
- atf1 (Atf-CREB family transcription factor Atf1)
- cgs1 (cAMP-dependent protein kinase regulatory subunit Cgs1)
- sck1 (serine/threonine protein kinase S6K family Sck1)
- pcr1 (DNA-binding transcription factor Pcr1)

Identifier: GO:0106072
Synonyms: negative regulation of adenylate cyclase-activating G-protein coupled receptor signaling pathway
Parent terms: is a negative regulation of G protein-coupled receptor signaling pathway; is a regulation of adenylate cyclase-activating G protein-coupled receptor signaling pathway
Regulates: negatively regulates adenylate cyclase-activating G protein-coupled receptor signaling pathway
Child terms with annotated genes: negative regulation of adenylate cyclase-activating glucose-activated G protein-coupled receptor signaling pathway (5)
